Organism: Rattus norvegicus
Source: Rat Genome Database disease ontology annotations
Evidence codes: ISO sequence orthology

Genes annotated directly (5):
- Chd8 (chromodomain helicase DNA binding protein 8): ISO from ClinVar PMID:25741868
- Alpl (alkaline phosphatase, biomineralization associated): ISO from ClinVar PMID:10094560; ISO from CTD PMID:27466191; ISO from ClinVar PMID:34662886 | susceptibility, ISO PMID:8406453
- P2rx7 (purinergic receptor P2X 7): ISO from CTD PMID:27466191
- Col1a1 (collagen type I alpha 1 chain): ISO from ClinVar PMID:25741868
- Yars2 (tyrosyl-tRNA synthetase 2): ISO from ClinVar PMID:25638461

Further genes annotated to more specific terms (1):
Col11a2

Disease: hypophosphatasia
A syndrome characterized by disruption of mineralization of bones and teeth that has material basis in mutation in the ALPL gene on chromosome 1p36.12.
Identifier: DOID:14213
Synonyms: deficiency of alkaline phosphatase; hypophosphatasias
Parent terms: is a autosomal genetic disease; is a syndrome; is a metal metabolism disorder
Child terms with annotated genes: adult hypophosphatasia (1); infantile hypophosphatasia (2); childhood hypophosphatasia (1); Odontohypophosphatasia (1); Perinatal Lethal Hypophosphatasia (1)
